Cell type: Progenitor cell, Hippocampus
Species: Mus musculus
Database: CellMarker 2.0
Cell Ontology: CL:0011026
Papers: Comprehensive analysis of single cell ATAC-seq data with SnapATAC. Nature communications 2021 (PMID 33637727)
Tissue: Hippocampus
Condition: normal

Marker genes (2):
- Mki67 (antigen identified by monoclonal antibody Ki 67): experiment (PMID 33637727)
- Hes5 (hes family bHLH transcription factor 5): experiment (PMID 33637727)
